Organism: Canis lupus familiaris
Source: Gene Ontology annotations
Aspect: molecular function
Evidence codes: IEA electronic annotation; ISS sequence or structural similarity

Genes annotated directly (1):
- CCKBR: enables, IEA; ISS

GO term: gastrin receptor activity
Combining with gastrin and transmitting the signal across the membrane by activating an associated G-protein to initiate a change in cell activity.
Identifier: GO:0015054
Parent terms: is a G protein-coupled peptide receptor activity
